# caf-1 complex

Organism: Homo sapiens
Source: Harmonizome dataset COMPARTMENTS Text-mining Protein Localization Evidence Scores
Set type: cellular component
Association: protein-cellular component associations from automated text-mining of biomedical literature
Measurement: association by text-mining

A conserved heterotrimeric protein complex that promotes histone H3 and H4 deposition onto newly synthesized DNA during replication or DNA repair; specifically facilitates replication-dependent nucleosome assembly with the major histone H3 (H3.1). In many species the CAF-1 subunits are designated p150, p60, and p48. (Gene Ontology, GO_0033186)

Genes (12):
CNOT7, CNOT8, BTG2, CHAF1A, RBBP4, TOB1, SUZ12, SUMO3, SUMO2, PABPC1, EZH2, PCNA
